Organism: Homo sapiens
Source: Enrichr library Rummagene signatures
Set type: gene sets mined from supplementary tables of open-access papers
Resource: https://rummagene.com/

Labelled up (116):
ADAM28 ADAMTS1 ADAMTS4 ADAMTS9 AGR3 AGT ANTXR1 APOLD1 AREG ARHGAP9 ATF3 ATP1B3 BCL11B BDKRB1 BET1L BORCS5 BRMS1L CCL2 CDKN1A CDX4 CENPP CES1 CES1P1 CH25H CITED4
CKS2 CNNM1 COLEC11 COMP CP CPNE4 CPZ CRYBA4 CSRNP1 DOCK7 EGR2 EGR3 EMP1 ERCC6L2 F5 GDF15 H1-0 HTR2C ICAM1 IL1R2 IL6 KRT17 LAMP5 LDLR LENG1
LILRA1 LILRA2 LILRA3 LILRA4 LILRA6 LILRB1 LILRB2 LILRB5 MADCAM1 MAFF MCL1 MEDAG MME MMP19 MMP25 MYBPH MYH2 MYH3 MYRFL NFIL3 NLRP3 NOCT NOL3 NR4A3 NXF3
OMG OR51F2 PACS2 PCSK2 PDE4B PHTF2 PLA2G2A PLCH1 PRIM2 PTPRC PYM1 RARRES1 RGS16 RHOU RND3 RNF166 SALL3 SAMSN1 SCGB2A1 SCGB2A2 SEMA3D SERPINE1 SERTAD1 SLC11A1 SLC22A4
SPAG17 SPECC1 SPEF2 SPOCK1 TAC1 TARS2 THBS4 TNFAIP6 TNFSF14 TPX2 TREM1 UTS2 VCAN WASF3 XPR1 ZNF569

Gene list: PMC5550478-41598 2017 8185 MOESM4 ESM.xls-Up-regulated-Genes
Study: PMC5550478
